Organism: Gallus gallus
Source: Gene Ontology annotations
Aspect: biological process
Evidence codes: IEA electronic annotation

Genes annotated directly (1):
- LGALS3 (galectin 3): involved in, IEA

Further genes annotated to more specific terms (32):
- A0A8V0XMR8
- A0A8V0XN35
- ANXA1 (annexin A1)
- ARTN (artemin)
- CADM1 (cell adhesion molecule 1)
- CCL20 (C-C motif chemokine ligand 20)
- CD99 (CD99 molecule (D blood group))
- CH25H (cholesterol 25-hydroxylase)
- CRTAM (cytotoxic and regulatory T-cell molecule)
- CYP7B1 (cytochrome P450 family 7 subfamily B member 1)
- EDN2 (endothelin 2)
- EDNRB (endothelin receptor type B)
- FLT1 (fms related receptor tyrosine kinase 1)
- FUT4 (fucosyltransferase 4)
- GAS6 (growth arrest specific 6)
- GATA3 (GATA binding protein 3)
- GNAI1 (G protein subunit alpha i1)
- GPR15 (G protein-coupled receptor 15)
- IL8L2 (interleukin 8 like 2)
- MSMP (microseminoprotein, prostate associated)
- MSN (moesin)
- MYO1G (myosin IG)
- PECAM1 (platelet and endothelial cell adhesion molecule 1)
- PTPRO (protein tyrosine phosphatase, receptor type O)
- S1PR1 (sphingosine-1-phosphate receptor 1)
- SLC12A2 (solute carrier family 12 member 2)
- TAFA4 (TAFA chemokine like family member 4)
- TBX21 (T-box transcription factor 21)
- TNFSF11 (tumor necrosis factor superfamily member 11)
- TRPM2 (transient receptor potential cation channel subfamily M member 2)
- WNK1 (WNK lysine deficient protein kinase 1)
- XG (Xg glycoprotein)

GO term: mononuclear cell migration
The movement of a mononuclear cell within or between different tissues and organs of the body.
Identifier: GO:0071674
Parent terms: is a leukocyte migration
Child terms with annotated genes: monocyte chemotaxis (7); monocyte extravasation (1); dendritic cell migration (2); lymphocyte migration (23); macrophage migration (6)
